Organism: Mus musculus
Source: miEAA, NPInter mature

microRNAs (4):
mmu-miR-7220-3p mmu-miR-490-3p mmu-miR-6370 mmu-miR-6901-5p

microRNA set: NONMMUG002104
